Gene list: aggressive behavior
Species: Homo sapiens
Database: Harmonizome dataset HPO Gene-Disease Associations
Description: A behavioral interaction between organisms in which one organism has the intention of inflicting physical damage on another individual. (Gene Ontology, GO_0002118)
Link: http://compbio.charite.de/hpoweb/showterm?id=HP:0000718
Set type: phenotype
Association: gene-phenotype associations by mapping disease genes to disease phenotypes
Measurement: association by data aggregation

Genes (72):
DEAF1, HERC2, MBD5, ALDH5A1, PLA2G6, EHMT1, UQCC2, KNL1, MED12, PCDH19, ECM1, GRIA3, AMT, SLC52A2, ADSL, HSD17B10, CHMP2B, INPP5E, MAOA, DPAGT1, GLDC, LEPR, KDM5C, WDR45, MGAT2,
PRNP, PRODH, VPS13A, NAA10, KMT2A, LINS1, CEP152, KCNT1, ATP13A2, SATB2, PAH, TBP, TCF4, MANBA, SPAST, ANK3, FOXP1, TTI2, OCRL, TTC19, NAGS, SYN1, SPR, SLITRK1, UBE2A,
TMEM231, SHANK3, TYROBP, UROC1, RBBP8, SLC6A8, MAN1B1, NDP, NSDHL, TBX1, ZBTB20, NAGLU, DHCR7, FIG4, TREM2, PAK3, AFF2, HDAC4, GCSH, WDR62, SMARCA2, USP9X
